GO term: uridine biosynthetic process
Species: Candida tropicalis MYA-3404
Database: Gene Ontology annotations
Description: The chemical reactions and pathways resulting in the formation of uridine, uracil riboside, a ribonucleoside very widely distributed but occurring almost entirely as phosphoric esters in ribonucleotides and ribonucleic acids.
Identifier: GO:0046109
Synonyms: uridine anabolism; uridine biosynthesis; uridine formation; uridine synthesis
Parent terms: is a uridine metabolic process; is a pyrimidine ribonucleoside biosynthetic process
Aspect: biological process
Evidence codes: IEA electronic annotation

Genes annotated directly (1):
- URA3 (orotidine-5'-phosphate decarboxylase): acts upstream of or within, IEA
